Organism: Homo sapiens
Source: Harmonizome dataset HMDB Metabolites of Enzymes
Set type: metabolite
Association: protein-metabolite associations by manual literature curation
Measurement: association by literature curation

Genes (77):
PLA2G4D, LRAT, PTDSS1, PEBP1, CHKA, LPCAT3, PCTP, PITPNM3, PLB1, PLD4, PLCD3, ATP8B4, PLD1, SGMS2, LYPLA2, SGMS1, PCYT1B, PLA2G2E, PLSCR4, PITPNM1, PLA2G15, PLSCR3, LCAT, PLA2G10, ATP11A,
ATP8B2, PLSCR1, PLA2G2C, PEMT, PITPNM2, PITPNB, PLD6, PLSCR2, PLA2G2A, PLA2G6, PLA2G4C, MOGAT2, PLA2G4E, PLD2, CEPT1, PNPLA6, CLC, ATP8B1, ATP11B, SCGB1A1, PLTP, ATP10D, PLA2G5, ATP10A, ATP10B,
LYPLA1, PLSCR5, PLA2G4B, PITPNA, CHPT1, ATP8B3, PLD3, PCYT1A, ATP8A1, ATP11C, APOA5, ABCB4, PLA2G1B, PLA2G3, ATP9A, PLA2G4A, BDH1, PLA2G12A, PLA2G12B, ATP8A2, ARFGAP1, LPCAT1, LPCAT2, PLA2G2F, PLA2G4F,
PEBP4, PLA2G2D

Gene list: PC(20:3(8Z,11Z,14Z)/16:1(9Z))
Link: http://www.hmdb.ca/metabolites/HMDB08398
